BLM (Homo sapiens): relations recorded in MSigDB transcription factor motif sets

BLM has its expression controlled by ELK1; FOXO4; SP1; SREBF1.